Gene set: Erythropoietic protoporphyria
Species: Homo sapiens
Database: Enrichr library Rare Diseases GeneRIF Gene Lists
Set type: genes associated with a disease
Resource: https://www.ncbi.nlm.nih.gov/gene/about-generif

Genes (13):
ALAS1, ALAS2, CLPX, CPOX, EIF2S1, FECH, GDF15, HMBS, HSP90AA1, PPOX, SLC25A37, SP1, SUCLA2
